lidocaine
Homo sapiens, DrugCentral

Targets (11):
- CHRNA1 (cholinergic receptor nicotinic alpha 1 subunit): pIC50 4.955; ion channel
- CHRNB1 (cholinergic receptor nicotinic beta 1 subunit): pIC50 4.955; ion channel
- CHRND (cholinergic receptor nicotinic delta subunit): pIC50 4.955; ion channel
- HCN4 (hyperpolarization activated cyclic nucleotide gated potassium channel 4): pIC50 3.559; ion channel
- HTR3A (5-hydroxytryptamine receptor 3A): pIC50 3.296; ion channel
- SCN10A (sodium voltage-gated channel alpha subunit 10): blocker; mechanism of action; ion channel
- SCN2A (sodium voltage-gated channel alpha subunit 2): blocker; mechanism of action; ion channel
- SCN3A (sodium voltage-gated channel alpha subunit 3): blocker; mechanism of action; pIC50 4.98; ion channel
- SCN4A (sodium voltage-gated channel alpha subunit 4): blocker; mechanism of action; pIC50 5.7; ion channel
- SCN5A (sodium voltage-gated channel alpha subunit 5): blocker; mechanism of action; pKd 4.8; ion channel
- SCN9A (sodium voltage-gated channel alpha subunit 9): blocker; mechanism of action; pIC50 4.54; ion channel
